Organism: Homo sapiens
Source: Harmonizome dataset NURSA Protein-Protein Interactions
Set type: interacting protein
Association: protein-protein associations by co-occurrence of proteins in complexes recovered using IP-MS
Measurement: protein complex by immuno-precipitation followed by mass spectrometry

Genes (1):
- RAD21 (RAD21 cohesin complex component)

Gene list: STAG2
stromal antigen 2. The protein encoded by this gene is a subunit of the cohesin complex, which regulates the separation of sister chromatids during cell division. Targeted inactivation of this gene results in chromatid cohesion defects and aneuploidy, suggesting that genetic disruption of cohesin is a cause of aneuploidy in human cancer. Alternatively spliced transcript variants encoding different isoforms have been found for this gene. [provided by RefSeq, Sep 2013] (NCBI Entrez Gene Database, 10735)
Link: http://www.ncbi.nlm.nih.gov/gene/10735
